# negative regulation of presynapse assembly

Organism: Caenorhabditis elegans
Source: Gene Ontology annotations
Aspect: biological process
Evidence codes: IMP mutant phenotype

Any process that stops, prevents or reduces the frequency, rate or extent of presynapse assembly.

Genes annotated directly (1):
- gon-1 (A disintegrin and metalloproteinase with thrombospondin motifs gon-1;Peptidase M12B domain-containing protein): involved in, IMP (happens during WBls:0000023; happens during WBls:0000041) PMID:25232106

Identifier: GO:1905607
Synonyms: down regulation of presynapse assembly; down regulation of presynapse biogenesis; down regulation of presynaptic terminal assembly; down-regulation of presynapse assembly; down-regulation of presynapse biogenesis; down-regulation of presynaptic terminal assembly
Parent terms: is a negative regulation of synapse assembly; is a regulation of presynapse assembly
Regulates: negatively regulates presynapse assembly
